# positive regulation of ion transmembrane transporter activity (GO:0032414)

Organism: Homo sapiens
Source: miEAA, GO Annotations indirect mature

microRNAs (77):
- hsa-miR-548n
- hsa-miR-4524b-5p
- hsa-miR-519a-3p
- hsa-miR-151a-3p
- hsa-miR-148b-3p
- hsa-miR-130b-3p
- hsa-miR-124-3p
- hsa-miR-1468-3p
- hsa-miR-424-5p
- hsa-miR-519c-3p
- hsa-miR-3613-3p
- hsa-miR-106b-5p
- hsa-miR-125a-5p
- hsa-miR-4645-3p
- hsa-miR-20b-5p
- hsa-miR-3158-5p
- hsa-miR-362-3p
- hsa-miR-3192-3p
- hsa-miR-6797-3p
- hsa-miR-548aj-5p
- hsa-miR-519d-3p
- hsa-miR-603
- hsa-miR-497-5p
- hsa-miR-891b
- hsa-miR-454-3p
- hsa-miR-4482-5p
- hsa-miR-3666
- hsa-miR-411-5p
- hsa-miR-204-5p
- hsa-miR-6838-5p
- hsa-miR-4796-3p
- hsa-miR-16-5p
- hsa-miR-15a-5p
- hsa-miR-548as-3p
- hsa-miR-519b-3p
- hsa-miR-329-3p
- hsa-miR-526b-3p
- hsa-miR-548aw
- hsa-miR-301a-3p
- hsa-miR-6832-3p
- hsa-miR-3920
- hsa-miR-19b-3p
- hsa-miR-4499
- hsa-miR-4295
- hsa-miR-548k
- hsa-miR-3609
- hsa-miR-548x-5p
- hsa-miR-4762-3p
- hsa-miR-3941
- hsa-miR-93-5p
- hsa-miR-17-5p
- hsa-miR-503-5p
- hsa-miR-130a-3p
- hsa-miR-548g-5p
- hsa-miR-195-5p
- hsa-miR-106a-5p
- hsa-miR-9-5p
- hsa-miR-29a-5p
- hsa-miR-548ah-5p
- hsa-miR-4668-5p
- hsa-miR-548av-5p
- hsa-miR-21-5p
- hsa-miR-8485
- hsa-miR-646
- hsa-miR-4463
- hsa-miR-19a-3p
- hsa-miR-8054
- hsa-miR-6076
- hsa-miR-26a-5p
- hsa-miR-301b-3p
- hsa-miR-15b-5p
- hsa-miR-548f-5p
- hsa-miR-660-5p
- hsa-miR-20a-5p
- hsa-miR-3130-5p
- hsa-miR-545-5p
- hsa-miR-4524a-5p
